Organism: Mus musculus
Source: miEAA, GO Annotations indirect mature

microRNAs (50):
- mmu-miR-343
- mmu-miR-149-5p
- mmu-miR-215-5p
- mmu-miR-30c-5p
- mmu-miR-5101
- mmu-miR-466k
- mmu-miR-181d-5p
- mmu-let-7b-5p
- mmu-miR-9-5p
- mmu-miR-301b-3p
- mmu-miR-186-5p
- mmu-miR-3473c
- mmu-miR-182-3p
- mmu-miR-223-3p
- mmu-miR-7b-5p
- mmu-miR-181b-5p
- mmu-miR-495-3p
- mmu-miR-3065-5p
- mmu-miR-759
- mmu-miR-136-5p
- mmu-miR-142a-3p
- mmu-miR-208a-5p
- mmu-miR-466i-3p
- mmu-miR-362-3p
- mmu-miR-758-3p
- mmu-miR-30e-5p
- mmu-miR-425-5p
- mmu-miR-3082-5p
- mmu-miR-30d-5p
- mmu-miR-1839-3p
- mmu-miR-124-3p
- mmu-miR-466d-5p
- mmu-miR-340-5p
- mmu-miR-30a-5p
- mmu-miR-3103-3p
- mmu-miR-24-3p
- mmu-miR-15a-5p
- mmu-miR-181c-5p
- mmu-miR-181a-5p
- mmu-miR-17-5p
- mmu-miR-541-5p
- mmu-miR-192-5p
- mmu-miR-30b-5p
- mmu-miR-466i-5p
- mmu-miR-804
- mmu-miR-1192
- mmu-miR-329-3p
- mmu-miR-384-5p
- mmu-miR-324-3p
- mmu-miR-466l-5p

microRNA set: endoplasmic reticulum tubular network organization (GO:0071786)
